Organism: Gallus gallus
Source: Gene Ontology annotations
Aspect: molecular function
Evidence codes: IBA biological aspect of ancestor; IEA electronic annotation

Genes annotated directly: enables, IEA; IBA (4):
- TOP1 (DNA topoisomerase I)
- TOP1MT (DNA topoisomerase I mitochondrial)
- TOP3A (topoisomerase (DNA) III alpha)
- TOP3B (topoisomerase (DNA) III beta)

GO term: DNA topoisomerase type I (single strand cut, ATP-independent) activity
Catalysis of a DNA topological transformation by transiently cleaving one DNA strand at a time to allow passage of another strand; changes the linking number by +1 per catalytic cycle.
Identifier: GO:0003917
Synonyms: type I DNA topoisomerase activity; type I topoisomerase activity
Parent terms: is a DNA topoisomerase activity
